# FAD-AMP lyase (cyclizing) activity

Organism: Xenopus laevis
Source: Gene Ontology annotations
Aspect: molecular function
Evidence codes: IEA electronic annotation

Catalysis of the reaction: FAD = AMP + H+ + riboflavin cyclic-4',5'-phosphate.

Genes annotated directly (1):
- tkfc.S (triokinase/FMN cyclase S homeolog): enables, IEA

Identifier: GO:0034012
Parent terms: is a cyclase activity; is a phosphorus-oxygen lyase activity
